PMC2810618__F8
Homo sapiens, Harmonizome dataset PFOCR Pathway Figure Associations 2023

Signaling network model for heart valve development and remodeling (Pathway Figure Optical Character Recognition, )

Study: PMC2810618
Link: https://pfocr.wikipathways.org/figures/PMC2810618__F8.html
Set type: pathway

Genes (7):
NFATC1, BMP4, HAS2, EGFR, ERBB3, ERBB2, HBEGF
